# flavanone 4-reductase activity

Organism: Arabidopsis thaliana
Source: Gene Ontology annotations
Aspect: molecular function
Evidence codes: IEA electronic annotation

Catalysis of the reaction: (2S)-flavan-4-ol + NADP+ = (2S)-flavanone + NADPH.

Genes annotated directly (1):
- DFR (dihydroflavonol 4-reductase): enables, IEA

Identifier: GO:0047890
Synonyms: flavonone 4-reductase activity
Parent terms: is a oxidoreductase activity, acting on the CH-OH group of donors, NAD or NADP as acceptor
